Phenotype: increased creatinine clearance
Species: Rattus norvegicus
Database: Rat Genome Database, Mammalian Phenotype annotations
Description: increased rate of the process in which creatine is removed from the blood via renal filtration and its constituent parts degraded
Identifier: MP:0005557
Parent terms: is a abnormal renal filtration rate

Genes whose perturbation gives this phenotype (1):
- Cd40 (CD40 molecule): PMID:27692815
